Sertoli cell differentiation
Danio rerio, Gene Ontology annotations

The process in which a relatively unspecialized cell acquires specialized structural and/or functional features of a Sertoli cell. A Sertoli cell is a supporting cell projecting inward from the basement membrane of seminiferous tubules.

Identifier: GO:0060008
Parent terms: is a developmental process involved in reproduction; is a epithelial cell differentiation; part of male gonad development
Aspect: biological process
Evidence codes: ISS sequence or structural similarity

Genes annotated directly (1):
- tcf21 (transcription factor 21): involved in, ISS
